# decreased epididymis weight

Organism: Mus musculus (genes given as human orthologs)
Source: Harmonizome dataset MPO Gene-Phenotype Associations
Set type: phenotype
Association: gene-phenotype associations from phenotyping studies of knockout mice
Measurement: association by various assays depending on phenotype

reduction in the average weight of the elongated structure connected to the posterior surface of the testis that transports, stores, and matures spermatozoa between testis and vas deferens (Mammalian Phenotype Ontology, MP_0004929)

Genes (21):
KISS1R, LGR4, SULT1E1, KIT, NR5A2, ENO4, LHCGR, HSF2, ADIPOR2, PSAP, GHR, AHR, MARK2, AR, ATAT1, BGLAP, FSHR, RXFP1, CIP2A, ADGRG2, LOC101929327

Link: http://www.informatics.jax.org/searches/Phat.cgi?id=MP:0004929
